Transcription factor: ELF1 (E74 like ETS transcription factor 1)
Species: Homo sapiens
Database: ChEA3 tissue library, urinary
Content: genes co-expressed with the factor in samples of this tissue

Co-expressed genes (300):
IRF2, RNF111, DAPP1, CCSER2, KLF3, KMT2E, ETV6, HIVEP2, TCP11L2, BICRAL, FEM1C, HIVEP1, TUT7, RASSF5, KDM7A, SLFN5, PRKCH, SLC12A6, ABI1, LYST, ERN1, MARF1, FCHSD2, PIK3CG, MBNL2,
ZCCHC2, CYLD, HBP1, RFX7, ZNF800, PRDM2, PRDM1, AFF4, P2RY10, CEMIP2, N4BP1, MAP3K8, PDE4B, LRRFIP1, ARPC2, SATB1, AKAP13, COG3, DGKA, PTPRC, CDC42SE2, TAOK3, LCP1, ETS1, IKZF1,
CD96, CNOT6L, EP300, CTD-2370N5.3, NCOA3, SOS2, JMJD1C, NFKB1, RP11-274B21.1, TAB2, NCOA2, ARAP2, PIK3R1, CBLB, INPP5D, AQP9, ELL2, RBL2, VCPIP1, SEC24B, BMPR2, COG5, AHR, STK38, MTCO1P11,
LHFPL2, FRYL, MBNL1, LCP2, CCDC186, FOXO1, TRAF6, CHD2, DNAJC3, JAK2, EFCAB14, SUMO4, RP11-792A8.3, AMPD3, ITSN2, MXD1, TET2, DOCK9, IQGAP1, JAML, SSH2, RAB6A, CTC-287O8.1, PNRC1, NFATC2,
SLK, TMEM131, TNFAIP3, FBXO38, RP11-812I20.2, ABCA1, TNKS2, CARD6, RGS17P1, TRANK1, SMAD3, KDM3A, PIK3R5, DOCK8, SASH1, TMOD3, ARFGEF1, IL7R, CTSS, CTD-2010I16.1, KLF3P1, MTF1, FNIP1, LNPEP, MBP,
FGR, IL1RN, PTPRE, SERINC3, CAB39L, FHIP2A, RALGAPB, TRIP12, MAST4, CMA1, ARHGAP32, PUM2, WIPF1, STAT5A, MMP19, NFAT5, NFE2L2, CRYBG1, GPR68, MFSD6, HSPE1P28, CSGALNACT2, RAB8B, DOCK10, PTBP3,
ARID5B, RIPK3, HIPK1, PIK3CA, ITCH, MTND5P2, CTNND1, BRD10, SWAP70, RP11-56B16.1, STX11, RAB11FIP1P1, FOSL2, MAML2, CPA3, RPS3P2, KLRB1, CAST, EDEM1, GSK3B, STK10, GNPTAB, FCMR, MYCBP2, MTRNR2L6,
TNFSF8, RP11-393I2.2, KMT2C, BCL6, PARP8, CDY4P, FNDC3A, ELK3, IL10RA, RC3H1, AKAP11, PDSS1P1, LIPN, PPTC7, USF3, ZC3H12C, CAP2P1, INHBA, SLA, CD53, RP11-813P10.1, CRYZP1, CYTIP, ATP5MFP6, MYO1G,
SLAMF1, SDCBPP1, RNF38, DENND4A, IL16, ARHGEF6, MPZL2, RASA2, WDR20, SP100, ERBIN, RAB22A, SGMS1, CDCA4P1, AHNAK, GBP2, BMAL1, ELK4, BRWD3, TOB1, MBD2, IKZF5, IL1R1, PNPLA8, BTK,
KPNA4, ITGAX, CREB3L2, KLF5, PMP22, ZFC3H1, GIT2, IL2RG, CTD-2017C7.3, CLEC2D, RP11-925D8.3, MEDAG, KIF16B, RP11-56B16.2, TNRC6B, NIPAL2, RP11-411G7.2, AC003989.3, PTGS2, ZBTB1, SUSD6, ARHGDIB, SMARCA2, RESF1, RP11-667K14.8,
CTD-2262B20.1, RPS6KA3, WBP1L, LY75, KDM4C, ARFGEF2, LRRC18, WASL, SOS1, ATOSA, GEM, LRRC8C, SNX33, ASH1L, VPS4B, ABLIM1, RUNX1, TAX1BP1, GZMB, PSME4, FNDC3B, MAP3K5, GRAP2, CST7, TMEM154,
ATP11B, SETD2, VPS13D, SLAIN2, CTSG, PTPN6, ETV3, HDC, RP13-104F24.1, CD55, SERTAD2, WDR44, ZNF407, GOLGA1, RP11-82O19.2, NIPBL, TC2N, OLR1, HECTD1, IL2RA, MLLT10, GS1-115G20.2, OR5B21, SKIL, HECA
